# Skin_WDeWit05_25genes

Organism: Homo sapiens
Source: GeneSigDB
Tissue: Skin
Study organism: Human
Platform: Custom cDNA Array
Source paper: PMID 15900300, Table31

Table 3. Fold changes of differentially expressed genes in a dye-swap experiment using pooled NN and MM samples

Genes (21):
ITGB5 CDKN3 GET4 TYRP1 CTSL MYL6 MYADM CD74 H2AJ NCK2 THBD CKS2 HR COL6A1 RRAGD UBE2S PGK1 ARF4 DUSP6 FABP7 GDF15
